# CD4+ T, small intestine

Organism: Homo sapiens
Source: Human Reference Atlas ASCT+B tables
Organ: small intestine

Gene markers (3):
CD3D, CD4, CD2

Protein markers (6):
- CD2 (CD2 molecule)
- CD3
- CD4 (CD4 molecule)
- CD5 (CD5 molecule)
- CD7 (CD7 molecule)
- TCRab

Located in: Lamina propria/Gut associated lymphoid tissue (GALT)
